Set: synaptic vesicle membrane
Species: Homo sapiens
Database: Harmonizome dataset GO Cellular Component Annotations 2015
Description: The lipid bilayer surrounding a synaptic vesicle. (Gene Ontology, GO_0030672)
Link: http://amigo.geneontology.org/amigo/term/GO:0030672
Set type: cellular component

Genes (55):
SYT6 SCAMP1 SCAMP5 SYT1 SNAPIN SYN3 SV2C SVOP SYN2 RPH3A SYNPR SYT2 SYT10 SYT5 TMEM163 SLC17A8 SYT12 SYNGR3 SV2B LRRK2 ZNRF1 SV2A SYT8 PI4K2A VAMP1
SLC32A1 AMPH STX1A SYT7 SYT11 DTNBP1 VAMP2 DOC2A SYNGR2 SLC17A7 SLC17A5 SYT9 ICA1 SYNGR1 SLC18A2 GAD2 SLC17A6 OTOF SYNGR4 SYT4 DNM1L SLC6A17 RAB11B SYT3 DRD2
SEMA4C SYP SLC30A3 DMXL2 BCL2L1
